Compounds and their targets, DrugCentral
Organism: Vaccinia virus (strain Western Reserve)

fenticlor: Uracil-DNA glycosylase (UNG; pIC50 4.41; enzyme)
